Organism: Mus musculus
Source: miEAA, miRWalk GO mature

microRNAs (5):
- mmu-miR-136-5p
- mmu-miR-149-5p
- mmu-miR-758-3p
- mmu-miR-7b-5p
- mmu-miR-9-5p

microRNA set: GO0044309 neuron spine
